Organism: Homo sapiens
Source: Harmonizome dataset GO Biological Process Annotations 2023
Set type: biological process
Association: gene-biological process associations from curated gene annotations
Measurement: association by literature curation

Genes (34):
- SLC23A2 (solute carrier family 23 member 2)
- PON1 (paraoxonase 1)
- ST6GAL1 (ST6 beta-galactoside alpha-2,6-sialyltransferase 1)
- CARNMT1 (carnosine N-methyltransferase 1)
- SLC2A1 (solute carrier family 2 member 1)
- CYP2S1 (cytochrome P450 family 2 subfamily S member 1)
- CYP4F3 (cytochrome P450 family 4 subfamily F member 3)
- HEMK2 (HemK methyltransferase 2, ETF1 glutamine and histone H4 lysine)
- GSTO1 (glutathione S-transferase omega 1)
- AMH (anti-Mullerian hormone)
- ACOT4 (acyl-CoA thioesterase 4)
- CSGALNACT1 (chondroitin sulfate N-acetylgalactosaminyltransferase 1)
- GNE (glucosamine (UDP-N-acetyl)-2-epimerase/N-acetylmannosamine kinase)
- LIPT1 (lipoyltransferase 1)
- CYP4F8 (cytochrome P450 family 4 subfamily F member 8)
- PTGIS (prostaglandin I2 synthase)
- CYP2J2 (cytochrome P450 family 2 subfamily J member 2)
- TBXAS1 (thromboxane A synthase 1)
- SLC2A3 (solute carrier family 2 member 3)
- ST3GAL1 (ST3 beta-galactoside alpha-2,3-sialyltransferase 1)
- CYP4F22 (cytochrome P450 family 4 subfamily F member 22)
- LIPT2 (lipoyl(octanoyl) transferase 2)
- GRHPR (glyoxylate and hydroxypyruvate reductase)
- GLUD1 (glutamate dehydrogenase 1)
- GLYAT (glycine-N-acyltransferase)
- AS3MT (arsenite methyltransferase)
- SIRT4 (sirtuin 4)
- CYP1A2 (cytochrome P450 family 1 subfamily A member 2)
- CYP4F2 (cytochrome P450 family 4 subfamily F member 2)
- PCK1 (phosphoenolpyruvate carboxykinase 1)
- PLA2G4A (phospholipase A2 group IVA)
- CYP2C9 (cytochrome P450 family 2 subfamily C member 9)
- GSTO2 (glutathione S-transferase omega 2)
- PON3 (paraoxonase 3)

Set: carboxylic acid metabolic process
The chemical reactions and pathways involving carboxylic acids, any organic acid containing one or more carboxyl (COOH) groups or anions (COO-). (Gene Ontology, GO_0019752)
Link: http://amigo.geneontology.org/amigo/term/GO_0019752
